Transcription factor: ZNF41 (zinc finger protein 41)
Species: Homo sapiens
Database: ChEA3 tissue library, liver
Content: genes co-expressed with the factor in samples of this tissue

Co-expressed genes (300):
UPF3AP2, HMGA1P2, RP5-1142J19.2, RP2, MED14, TRAJ11, MTND4LP13, RP11-21G15.1, ZNHIT6, SS18L2P1, MBD3L4, RP11-292K15.2, CCT6P4, RP11-114F3.5, TMEM185AP1, RP11-321N4.5, RPL5P19, PPP4R3B, OR1N1, RP11-96J19.1, SUMO2P15, RPL7P39, PKN2, MTND6P24, RP11-692M12.5,
MTATP6P24, RP11-159H22.1, BTBD8, CH507-152C13.4, RP11-368P15.2, H3P16, DENND10P1, TSEN15P1, FAM199X, MTRR, OTUD4, RPL7P57, RP11-325L12.5, ATG4C, SIRT1, RPL17P46, KPNA1, CNOT4, PIGFP1, ATF2, MBD3L3, AHCTF1, FAM13B, OR11N1P, ZNF433,
NAA25, RBM27, RP11-267N12.2, UBE2V1P6, COX6CP10, KIAA1143, CEP120, AP3M1, ZNF441, USP47, LRGUK, ZNF510, MTCO3P24, OR1L8, RP11-578F21.2, TMEM168, RBSN, SPDYE5, RP13-977J11.5, NR2C2, MED23, TPP2, TMEM97P1, RP11-75A9.3, GOLGA8H,
RP11-110I1.5, RP4-744I24.4, RPS6KB1, SYNJ1, HNRNPA1P36, MTND5P23, ZBTB11, TAB3, RP11-390G14.1, RICTOR, ZNF615, PVRIG2P, KRIT1, RPL23AP85, MAPK8, POM121L14P, ZNF326, ZNF641, RP11-373N22.4, RP11-56B16.2, TASOR2, RP11-573M3.3, LEMD3, STAM2, RP3-468K18.6,
YTHDC2, ZNF182, GNAQ, CCDC39, PALS1, FCF1, LTN1, DCTN4, DDTP1, MTMR1, CTDSPL2, XRN1, RCOR1, PUM2, CDK19, SUZ12, ZNF644, HNRNPA1P59, CIMIP6, CTC-429P9.4, RP11-121C6.4, AC018638.1, PRPS1P2, GPC2, UTP20,
RP11-662B19.1, BRAF, ERICH6B, PAPOLA, SECISBP2L, ICE1, HTR2B, MKLN1, RC3H1, PPTC7, SYT10, ZNF805, AEBP2, CUL1, HSPA8P15, LL22NC03-80A10.11, PCF11, BICRAL, MANSC4, DNAJC27, SCAF11, TRMT13, CNN2P9, RP11-467J12.2, RP11-1415C14.3,
RP11-189G24.2, ANKIB1, ZNF776, SETX, ZZZ3, CTC-360J11.4, AC083899.3, RAB5CP2, NUP160, RPS2P39, BCOR, SPRTN, CHUK, DCAF1, RP11-299J3.6, ZBTB35, RP5-966M1.7, CTC-436P18.5, AP1G1, KANSL1, SENP1, RP11-59H7.1, MEF2A, ZRANB2, LARP4,
MARCHF6, UBN2, IREB2, KDM7A, NKRF, AC112229.6, RP11-266L9.3, DAND5, ZNF812P, RP11-116B13.1, DCAF17, USP9X, MGA, WDR48, AC091180.1, KLHL15, PEX1, U51561.1, SP1, CCNT1, UTP25, ELOCP19, SMIM13, MED17, FOXJ3,
RC3H2, POLK, TBATA, DHX36, MTND5P8, SWT1, TMEM131, ZNF29P, CALM2P2, MON2, FHIP2A, TEKT5, SCYL2, BRWD3, CCNT2, DIS3, RP11-346C16.6, TMED5, RP11-963H4.2, ZBTB6, USP25, GEMIN5, USP6NL, IBTK, LRRC39,
MED13, LATS1, GTF3C4, APC, TDP1, RP11-565J7.1, MAP3K2, MMGT1, MYSM1, ZXDA, ZDHHC21, RP11-275I14.2, TFCP2, OR1E3, PDS5B, CLINT1, LIN28AP2, EDEM1, RP11-537E18.1, ATG2B, TXLNG, ELK4, DDX3X, IPO7, CLCC1,
JTBP1, RP1-7G5.5, DMTF1, RBM22, HSPBAP1, RP11-425L10.1, MTATP6P11, RPAP3, RP11-427P5.3, RP11-632C17__A.1, UBP1, NUP50, USP37, RP11-470B22.1, ZNF17, RP11-382D8.3, RAB30, PDE8B, ZNF24, LIN54, ITPR1, NEK1, SACM1L, MCFD2, ZNF37BP,
RP1-206D15.5, KCTD9, RP11-100G15.10, QSER1, AP000295.9, RPL23AP20, IFNNP, GABPA, EPC2, LL0XNC01-39B3.1, RANBP6, RP11-158M2.6, AC024560.3, DMXL1, CTC-441N14.4, RP11-762H8.2, RP11-49K24.5, RPL21P132, SETD2, SLC25A6P5, WDR44, RGPD6, RSBN1, RABEP1, PPP1R2P6
